Organism: Homo sapiens
Source: miEAA, miRPathDB GO Biological process mature

microRNAs (269):
hsa-let-7a-3p, hsa-let-7a-5p, hsa-let-7b-3p, hsa-let-7b-5p, hsa-let-7c-3p, hsa-let-7c-5p, hsa-let-7e-5p, hsa-let-7f-1-3p, hsa-let-7f-2-3p, hsa-miR-100-5p, hsa-miR-101-3p, hsa-miR-103a-3p, hsa-miR-106a-5p, hsa-miR-106b-3p, hsa-miR-106b-5p, hsa-miR-107, hsa-miR-10a-5p, hsa-miR-10b-5p, hsa-miR-1179, hsa-miR-1180-3p, hsa-miR-1181, hsa-miR-1185-1-3p, hsa-miR-1185-2-3p, hsa-miR-1207-5p, hsa-miR-1229-3p,
hsa-miR-1246, hsa-miR-1255a, hsa-miR-1255b-5p, hsa-miR-1257, hsa-miR-125a-5p, hsa-miR-125b-5p, hsa-miR-126-3p, hsa-miR-126-5p, hsa-miR-1277-5p, hsa-miR-128-1-5p, hsa-miR-128-3p, hsa-miR-1296-5p, hsa-miR-130a-3p, hsa-miR-130b-3p, hsa-miR-133b, hsa-miR-135a-5p, hsa-miR-138-5p, hsa-miR-139-5p, hsa-miR-140-5p, hsa-miR-141-3p, hsa-miR-143-3p, hsa-miR-144-3p, hsa-miR-145-5p, hsa-miR-146a-5p, hsa-miR-148a-3p,
hsa-miR-149-5p, hsa-miR-152-3p, hsa-miR-153-3p, hsa-miR-155-5p, hsa-miR-15a-5p, hsa-miR-15b-5p, hsa-miR-16-5p, hsa-miR-17-3p, hsa-miR-17-5p, hsa-miR-181a-5p, hsa-miR-181b-5p, hsa-miR-181c-5p, hsa-miR-181d-5p, hsa-miR-182-5p, hsa-miR-183-5p, hsa-miR-184, hsa-miR-185-5p, hsa-miR-186-5p, hsa-miR-18a-5p, hsa-miR-190a-3p, hsa-miR-193b-3p, hsa-miR-195-5p, hsa-miR-196a-5p, hsa-miR-196b-5p, hsa-miR-198,
hsa-miR-199a-3p, hsa-miR-199a-5p, hsa-miR-199b-5p, hsa-miR-19a-3p, hsa-miR-19b-3p, hsa-miR-200a-3p, hsa-miR-200a-5p, hsa-miR-200b-3p, hsa-miR-200b-5p, hsa-miR-200c-3p, hsa-miR-202-3p, hsa-miR-203a-3p, hsa-miR-204-5p, hsa-miR-205-5p, hsa-miR-2054, hsa-miR-206, hsa-miR-20a-5p, hsa-miR-20b-5p, hsa-miR-21-5p, hsa-miR-2110, hsa-miR-212-3p, hsa-miR-214-3p, hsa-miR-218-5p, hsa-miR-219a-5p, hsa-miR-22-3p,
hsa-miR-221-3p, hsa-miR-222-3p, hsa-miR-223-3p, hsa-miR-224-5p, hsa-miR-23a-3p, hsa-miR-23b-3p, hsa-miR-24-3p, hsa-miR-25-3p, hsa-miR-26a-5p, hsa-miR-27a-3p, hsa-miR-27b-3p, hsa-miR-296-3p, hsa-miR-29a-3p, hsa-miR-29b-3p, hsa-miR-29c-3p, hsa-miR-300, hsa-miR-301a-3p, hsa-miR-301b-3p, hsa-miR-302a-5p, hsa-miR-30a-5p, hsa-miR-30b-5p, hsa-miR-30c-5p, hsa-miR-31-3p, hsa-miR-31-5p, hsa-miR-3150a-3p,
hsa-miR-3153, hsa-miR-3175, hsa-miR-3191-5p, hsa-miR-32-5p, hsa-miR-320b, hsa-miR-320c, hsa-miR-324-5p, hsa-miR-326, hsa-miR-328-5p, hsa-miR-329-5p, hsa-miR-331-3p, hsa-miR-339-3p, hsa-miR-33a-5p, hsa-miR-342-3p, hsa-miR-34a-3p, hsa-miR-34a-5p, hsa-miR-34b-5p, hsa-miR-34c-3p, hsa-miR-34c-5p, hsa-miR-3606-3p, hsa-miR-3609, hsa-miR-361-5p, hsa-miR-363-3p, hsa-miR-3666, hsa-miR-367-3p,
hsa-miR-3680-3p, hsa-miR-3692-3p, hsa-miR-376a-3p, hsa-miR-376b-3p, hsa-miR-378a-3p, hsa-miR-381-3p, hsa-miR-3973, hsa-miR-410-3p, hsa-miR-421, hsa-miR-422a, hsa-miR-423-3p, hsa-miR-423-5p, hsa-miR-424-5p, hsa-miR-425-3p, hsa-miR-425-5p, hsa-miR-4262, hsa-miR-4278, hsa-miR-429, hsa-miR-4295, hsa-miR-4302, hsa-miR-4318, hsa-miR-4325, hsa-miR-449a, hsa-miR-450b-5p, hsa-miR-454-3p,
hsa-miR-4666a-3p, hsa-miR-4671-5p, hsa-miR-4693-5p, hsa-miR-4712-5p, hsa-miR-4720-3p, hsa-miR-4763-3p, hsa-miR-4768-5p, hsa-miR-4795-3p, hsa-miR-484, hsa-miR-486-3p, hsa-miR-488-5p, hsa-miR-491-5p, hsa-miR-493-3p, hsa-miR-494-3p, hsa-miR-495-3p, hsa-miR-497-5p, hsa-miR-5007-3p, hsa-miR-5011-5p, hsa-miR-503-5p, hsa-miR-505-3p, hsa-miR-505-5p, hsa-miR-507, hsa-miR-513c-3p, hsa-miR-518c-3p, hsa-miR-519a-3p,
hsa-miR-519b-3p, hsa-miR-519c-3p, hsa-miR-520d-5p, hsa-miR-524-5p, hsa-miR-541-5p, hsa-miR-543, hsa-miR-548aa, hsa-miR-548ap-3p, hsa-miR-548at-5p, hsa-miR-548az-5p, hsa-miR-548c-3p, hsa-miR-548e-5p, hsa-miR-548n, hsa-miR-548t-3p, hsa-miR-548t-5p, hsa-miR-557, hsa-miR-561-3p, hsa-miR-5681a, hsa-miR-5688, hsa-miR-5692a, hsa-miR-582-5p, hsa-miR-605-3p, hsa-miR-607, hsa-miR-6074, hsa-miR-6076,
hsa-miR-6083, hsa-miR-615-3p, hsa-miR-638, hsa-miR-647, hsa-miR-649, hsa-miR-6512-5p, hsa-miR-652-3p, hsa-miR-656-3p, hsa-miR-664a-3p, hsa-miR-6716-3p, hsa-miR-6733-5p, hsa-miR-6739-5p, hsa-miR-6763-5p, hsa-miR-6789-5p, hsa-miR-6797-3p, hsa-miR-6800-5p, hsa-miR-6809-3p, hsa-miR-6820-5p, hsa-miR-6824-5p, hsa-miR-6825-5p, hsa-miR-6826-5p, hsa-miR-6838-5p, hsa-miR-6885-5p, hsa-miR-6887-5p, hsa-miR-708-5p,
hsa-miR-7159-5p, hsa-miR-744-5p, hsa-miR-766-3p, hsa-miR-770-5p, hsa-miR-877-3p, hsa-miR-877-5p, hsa-miR-889-3p, hsa-miR-9-5p, hsa-miR-92a-1-5p, hsa-miR-92a-2-5p, hsa-miR-92a-3p, hsa-miR-92b-3p, hsa-miR-93-5p, hsa-miR-935, hsa-miR-95-5p, hsa-miR-96-5p, hsa-miR-98-3p, hsa-miR-98-5p, hsa-miR-99a-5p

microRNA set: gene expression
